umbilical artery stenosis
Mus musculus, Mouse Genome Informatics, Mammalian Phenotype annotations of single-gene genotypes

abnormal narrowing or constriction of one or both umbilical arteries that carry deoxygenated, nutrient-depleted blood from the fetus to the placenta

Identifier: MP:0012302
Parent terms: is a abnormal umbilical artery morphology; is a artery stenosis

Genes whose perturbation gives this phenotype (2):
- Adm (adrenomedullin): Adm<tm1Hku>/Adm<tm1Hku> PMID:11602502
- Hoxa13 (homeobox A13): Hoxa13<tm1.1Mrc>/Hoxa13<tm1.1Mrc> PMID:11684655; Hoxa13<tm1.1Mrc>/Hoxa13<tm1.1Mrc> PMID:18483557
